# PMC7370084 F1

Organism: Homo sapiens
Source: Enrichr library PFOCR Pathways 2023
Set type: genes read from a pathway figure of a published paper
Resource: https://pfocr.wikipathways.org/

Genes (10):
ATF1 ATF1-PS BAD BAX ELK1 MAX MYC MYD88 STAT1 TLR4

Study: PMC7370084
